Disease: acrocephalosyndactylia
Species: Xenopus tropicalis
Database: Alliance of Genome Resources disease annotations
Description: A synostosis that results in craniosynostosis and syndactyly.
Identifier: DOID:12960
Synonyms: Acrocephalosyndactyly (Apert); Acrocephalosyndactyly, Type 1; Acrocephaly, Skull Asymmetry, and Mild Syndactyly; ACS1; Apert Crouzon Disease; Apert Syndrome
Parent terms: is a syndactyly; is a synostosis; is a craniosynostosis
Child terms with annotated genes: Carpenter syndrome (2); Pfeiffer syndrome (2); Greig cephalopolysyndactyly syndrome (1); Saethre-Chotzen syndrome (3)
Evidence codes: IEA electronic annotation

Associated genes (3):
- fgfr1 (fibroblast growth factor receptor 1): implicated via orthology, IEA based on FGFR1 (Hsa)
- fgfr2 (fibroblast growth factor receptor 2): implicated via orthology, IEA based on FGFR2 (Hsa), Fgfr2 (Mmu); IEA based on FGFR2 (Hsa)
- twist1 (twist family bHLH transcription factor 1): implicated via orthology, IEA based on TWIST1 (Hsa)

Further genes annotated to more specific terms (4):
- gli3 (GLI family zinc finger 3)
- megf8 (multiple EGF-like-domains 8)
- rab23 (RAB23, member RAS oncogene family)
- twist2 (twist family bHLH transcription factor 2)
